# NOLC1

Organism: Homo sapiens
Source: Enrichr library BioPlex 2017
Set type: proteins that physically interact with the named protein or belong to its complex
Resource: http://bioplex.hms.harvard.edu/

Genes (11):
FAM9A, ARRB2, POLR1F, PIP4K2A, HOXB9, ARRB1, CAMKV, RAB11FIP1, GTF2IRD1, DENND2D, GRK6
